Set: exocrine pancreatic insufficiency
Species: Homo sapiens
Database: Harmonizome dataset HPO Gene-Disease Associations
Link: http://compbio.charite.de/hpoweb/showterm?id=HP:0001738
Set type: phenotype
Association: gene-phenotype associations by mapping disease genes to disease phenotypes
Measurement: association by data aggregation

Genes (19):
ARX CDKN1A CDKN1B CDKN2B CDKN2C CFTR CTNS EIF2AK3 HAMP HJV HNF1B JAG1 MEN1 OFD1 PDX1 PRSS1 SBDS SPINK1 UBR1
